# fructose transmembrane transporter activity (GO:0005353)

Organism: Homo sapiens
Source: miEAA, GO Annotations indirect mature

microRNAs (183):
hsa-let-7e-5p, hsa-miR-103a-3p, hsa-miR-106a-5p, hsa-miR-107, hsa-miR-10a-5p, hsa-miR-10b-5p, hsa-miR-1179, hsa-miR-122-5p, hsa-miR-1224-3p, hsa-miR-1226-5p, hsa-miR-1227-3p, hsa-miR-1247-3p, hsa-miR-1249-5p, hsa-miR-1255a, hsa-miR-1255b-5p, hsa-miR-1260a, hsa-miR-1260b, hsa-miR-1264, hsa-miR-1266-3p, hsa-miR-129-5p, hsa-miR-1304-5p, hsa-miR-140-3p, hsa-miR-148a-3p, hsa-miR-1587, hsa-miR-15a-5p,
hsa-miR-15b-5p, hsa-miR-16-5p, hsa-miR-181b-2-3p, hsa-miR-181b-3p, hsa-miR-1827, hsa-miR-183-5p, hsa-miR-188-3p, hsa-miR-1914-3p, hsa-miR-195-5p, hsa-miR-208a-5p, hsa-miR-208b-5p, hsa-miR-24-3p, hsa-miR-26b-5p, hsa-miR-3135a, hsa-miR-3135b, hsa-miR-3149, hsa-miR-3156-3p, hsa-miR-3157-5p, hsa-miR-3184-5p, hsa-miR-335-5p, hsa-miR-33a-3p, hsa-miR-34a-5p, hsa-miR-3529-5p, hsa-miR-3606-3p, hsa-miR-3620-5p,
hsa-miR-3622a-3p, hsa-miR-3622b-3p, hsa-miR-3650, hsa-miR-3652, hsa-miR-365a-3p, hsa-miR-365b-3p, hsa-miR-3664-3p, hsa-miR-3665, hsa-miR-3674, hsa-miR-3689d, hsa-miR-379-5p, hsa-miR-383-3p, hsa-miR-3907, hsa-miR-3914, hsa-miR-3929, hsa-miR-3943, hsa-miR-423-5p, hsa-miR-424-5p, hsa-miR-4302, hsa-miR-4307, hsa-miR-4310, hsa-miR-4323, hsa-miR-4326, hsa-miR-4420, hsa-miR-4430,
hsa-miR-4433a-3p, hsa-miR-4438, hsa-miR-4446-5p, hsa-miR-4451, hsa-miR-4464, hsa-miR-4478, hsa-miR-4492, hsa-miR-4498, hsa-miR-4510, hsa-miR-4524a-5p, hsa-miR-4524b-5p, hsa-miR-4641, hsa-miR-4643, hsa-miR-4649-3p, hsa-miR-4650-3p, hsa-miR-4654, hsa-miR-4656, hsa-miR-466, hsa-miR-4662a-5p, hsa-miR-4675, hsa-miR-4691-3p, hsa-miR-4695-5p, hsa-miR-4701-5p, hsa-miR-4711-5p, hsa-miR-4715-3p,
hsa-miR-4722-5p, hsa-miR-4741, hsa-miR-4742-3p, hsa-miR-4748, hsa-miR-4768-3p, hsa-miR-4769-5p, hsa-miR-4778-3p, hsa-miR-4789-3p, hsa-miR-4790-3p, hsa-miR-485-5p, hsa-miR-490-5p, hsa-miR-497-5p, hsa-miR-5001-5p, hsa-miR-500a-5p, hsa-miR-500b-3p, hsa-miR-503-5p, hsa-miR-504-3p, hsa-miR-5087, hsa-miR-5089-5p, hsa-miR-510-5p, hsa-miR-512-5p, hsa-miR-5187-5p, hsa-miR-5189-3p, hsa-miR-5194, hsa-miR-539-5p,
hsa-miR-548m, hsa-miR-5587-3p, hsa-miR-562, hsa-miR-5691, hsa-miR-606, hsa-miR-6127, hsa-miR-6129, hsa-miR-6130, hsa-miR-6133, hsa-miR-619-5p, hsa-miR-646, hsa-miR-649, hsa-miR-6504-3p, hsa-miR-6506-5p, hsa-miR-6514-5p, hsa-miR-6515-5p, hsa-miR-653-3p, hsa-miR-657, hsa-miR-665, hsa-miR-670-3p, hsa-miR-6728-5p, hsa-miR-6733-3p, hsa-miR-6734-5p, hsa-miR-6738-5p, hsa-miR-6740-3p,
hsa-miR-6765-3p, hsa-miR-6769a-3p, hsa-miR-6797-5p, hsa-miR-6799-5p, hsa-miR-6802-5p, hsa-miR-6805-3p, hsa-miR-6807-5p, hsa-miR-6808-5p, hsa-miR-6815-5p, hsa-miR-6821-5p, hsa-miR-6829-5p, hsa-miR-6834-5p, hsa-miR-6835-3p, hsa-miR-6838-5p, hsa-miR-6847-3p, hsa-miR-6851-5p, hsa-miR-6853-5p, hsa-miR-6865-5p, hsa-miR-6867-5p, hsa-miR-6884-5p, hsa-miR-6890-3p, hsa-miR-6893-5p, hsa-miR-7151-3p, hsa-miR-7157-5p, hsa-miR-7160-5p,
hsa-miR-762, hsa-miR-7977, hsa-miR-873-5p, hsa-miR-892c-5p, hsa-miR-9-5p, hsa-miR-92a-3p, hsa-miR-940, hsa-miR-98-5p
